Set: Synaptic signaling associated with autism spectrum disorder
Species: Homo sapiens
Database: Harmonizome dataset WikiPathways Pathways 2024
Link: https://www.wikipathways.org/pathways/WP4539.html
Set type: pathway
Association: protein-pathway associations from curated pathways
Measurement: association by literature curation

Genes (50):
AKT1, AKT2, AKT3, ARC, BDNF, CACNA1C, CAMK2B, CAMK4, DLG4, EIF4EBP1, GRIN1, GRIN2A, GRIN2B, GRIN2C, GRIN2D, GRIN3A, GRIN3B, GRM1, GSK3B, HOMER1, HRAS, KRAS, MAPK1, MAPK3, MTOR,
NF1, NRAS, NTRK2, PIK3CA, PIK3CB, PIK3CD, PIK3R1, PIK3R2, PIK3R3, PRKAA1, PRKAA2, PRKAB1, PRKAB2, PRKAG1, PRKAG2, PRKAG3, PTEN, RHEB, RPS6KB1, RPTOR, SHANK3, SYNGAP1, TSC1, TSC2, UBE3A
